RD3 (Homo sapiens): relations recorded in curated interaction databases

RD3 interacts with APP (BioGRID) [PMID 21832049]; CABP2 (IntAct/BioGRID) [PMID 32296183]; CSNK1G3 (BioGRID) [PMID 26186194]; EHMT2 (IntAct/BioGRID) [PMID 25416956, 32296183]; EIF2B1 (IntAct/BioGRID) [PMID 25416956, 31515488, 32296183]; EPHA2 (BioGRID) [PMID 26186194]; GNA13 (BioGRID) [PMID 26186194]; GNAZ (IntAct/BioGRID) [PMID 28514442]; GNB4 (BioGRID) [PMID 26186194]; GUCY2D (IntAct) [PMID 21078983]; LRBA (IntAct/BioGRID) [PMID 26186194, 28514442, 33961781]; NAAA (BioGRID) [PMID 33961781]; NBEA (IntAct/BioGRID) [PMID 26186194, 28514442, 33961781]; NDUFAF7 (IntAct/BioGRID) [PMID 26186194, 28514442, 33961781]; NTAQ1 (IntAct/BioGRID) [PMID 32296183]; RAP1B (BioGRID) [PMID 26186194].